# Extension of Telomeres

Organism: Homo sapiens
Source: Harmonizome dataset Reactome Pathways 2024
Set type: pathway
Association: protein-pathway associations from curated pathways
Measurement: association by literature curation

Genes (51):
- RTEL1 (regulator of telomere elongation helicase 1)
- RPA3 (replication protein A3)
- RFC1 (replication factor C subunit 1)
- BLM (BLM RecQ like helicase)
- CHTF8 (chromosome transmission fidelity factor 8)
- RUVBL1 (RuvB like AAA ATPase 1)
- ANKRD28 (ankyrin repeat domain 28)
- POLA1 (DNA polymerase alpha 1, catalytic subunit)
- DNA2 (DNA replication helicase/nuclease 2)
- RFC2 (replication factor C subunit 2)
- RFC4 (replication factor C subunit 4)
- STN1 (STN1 subunit of CST complex)
- POLA2 (DNA polymerase alpha 2, accessory subunit)
- POLD2 (DNA polymerase delta 2, accessory subunit)
- DKC1 (dyskerin pseudouridine synthase 1)
- WRAP53 (WD repeat containing antisense to TP53)
- PPP6R3 (protein phosphatase 6 regulatory subunit 3)
- POLD1 (DNA polymerase delta 1, catalytic subunit)
- TERF2IP (TERF2 interacting protein)
- TEN1 (TEN1 subunit of CST complex)
- PRIM1 (DNA primase subunit 1)
- TERT (telomerase reverse transcriptase)
- WRN (WRN RecQ like helicase)
- TINF2 (TERF1 interacting nuclear factor 2)
- RPA1 (replication protein A1)
- ACD (ACD shelterin complex subunit and telomerase recruitment factor)
- PIF1 (PIF1 5'-to-3' DNA helicase)
- CCNA1 (cyclin A1)
- PPP6C (protein phosphatase 6 catalytic subunit)
- CHTF18 (chromosome transmission fidelity factor 18)
- POLD4 (DNA polymerase delta 4, accessory subunit)
- RPA2 (replication protein A2)
- NOP10 (NOP10 ribonucleoprotein)
- POLD3 (DNA polymerase delta 3, accessory subunit)
- CCNA2 (cyclin A2)
- NHP2 (NHP2 ribonucleoprotein)
- GAR1 (GAR1 ribonucleoprotein)
- RUVBL2 (RuvB like AAA ATPase 2)
- TERF1 (telomeric repeat binding factor 1)
- DSCC1 (DNA replication and sister chromatid cohesion 1)
- TERF2 (telomeric repeat binding factor 2)
- LIG1 (DNA ligase 1)
- FEN1 (flap structure-specific endonuclease 1)
- PCNA (proliferating cell nuclear antigen)
- CDK2 (cyclin dependent kinase 2)
- CTC1 (CST telomere replication complex component 1)
- POT1 (protection of telomeres 1)
- PRIM2 (DNA primase subunit 2)
- RFC3 (replication factor C subunit 3)
- SHQ1 (SHQ1, H/ACA ribonucleoprotein assembly factor)
- RFC5 (replication factor C subunit 5)

Link: https://reactome.org/PathwayBrowser/#/R-HSA-180786
